Organism: Homo sapiens
Source: Enrichr library Rummagene transcription factors
Set type: gene sets mined from supplementary tables of open-access papers
Resource: https://rummagene.com/

Genes (31):
ADAM7 CYP2C18 OR6B1 PGBD2 DMRTA2 TUBGCP3 NDUFB11 ARHGAP42 NEK10 SNX19 NFXL1 IGSF10 NUDT10 LRGUK FXYD1 GRK4 PGBD1 TEX28 MAJIN MAGEB6B NTRK2 PHYHIPL NUDT11 SOX8 MAGEB6
INSRR SFTPD FUT1 HSPBAP1 DNAH7 PURB

Gene set: PMC10243915-uxad037 Suppl Supplementary Table S1B-Table s3b.pdf-428-MYF5 MYF5
Study: PMC10243915
